Organism: Homo sapiens
Source: Rat Genome Database Pathway Ontology annotations
Evidence codes: EXP inferred from experiment

Genes annotated directly: EXP from SMPDB (31):
- ADRA1A (adrenoceptor alpha 1A)
- ATP1A1 (ATPase Na+/K+ transporting subunit alpha 1)
- ATP1A2 (ATPase Na+/K+ transporting subunit alpha 2)
- ATP1A3 (ATPase Na+/K+ transporting subunit alpha 3)
- ATP1A4 (ATPase Na+/K+ transporting subunit alpha 4)
- ATP1B1 (ATPase Na+/K+ transporting subunit beta 1)
- ATP1B2 (ATPase Na+/K+ transporting subunit beta 2)
- ATP1B3 (ATPase Na+/K+ transporting subunit beta 3)
- ATP1B4 (ATPase Na+/K+ transporting family member beta 4)
- CACNA1A (calcium voltage-gated channel subunit alpha1 A)
- CACNA2D2 (calcium voltage-gated channel auxiliary subunit alpha2delta 2)
- CACNB1 (calcium voltage-gated channel auxiliary subunit beta 1)
- CHRNA4 (cholinergic receptor nicotinic alpha 4 subunit)
- CHRNB2 (cholinergic receptor nicotinic beta 2 subunit)
- CYP2D6 (cytochrome P450 family 2 subfamily D member 6 (gene/pseudogene))
- DRD1 (dopamine receptor D1)
- FXYD2 (FXYD domain containing ion transport regulator 2)
- GRIN1 (glutamate ionotropic receptor NMDA type subunit 1)
- GRIN2A (glutamate ionotropic receptor NMDA type subunit 2A)
- GRIN3A (glutamate ionotropic receptor NMDA type subunit 3A)
- HTR1A (5-hydroxytryptamine receptor 1A)
- KCND2 (potassium voltage-gated channel subfamily D member 2)
- KCNIP2 (potassium voltage-gated channel interacting protein 2)
- OPRM1 (opioid receptor mu 1)
- PCSK2 (proprotein convertase subtilisin/kexin type 2)
- POMC (proopiomelanocortin)
- SCN10A (sodium voltage-gated channel alpha subunit 10)
- SCN1B (sodium voltage-gated channel beta subunit 1)
- SLC6A2 (solute carrier family 6 member 2)
- SLC6A3 (solute carrier family 6 member 3)
- SLC6A4 (solute carrier family 6 member 4)

Pathway: desipramine pharmacodynamics pathway
The pathway of desipramine-target interaction and of the biochemical or physiological responses to drug. The drug is used in the treatment of major depression and its effect results from inhibition of norepinephrine and to a lesser extent serotonin neurotransmitter reuptake. Genetic variations can cause differences in the response of the organism to the drug.
Identifier: PW:0002090
Parent terms: is a desipramine drug pathway
